Organism: Mus musculus
Source: CellMarker 2.0
Tissue: Skin
Condition: normal

Marker genes (4):
- CD94 (Klrd1): experiment (PMID 32453712)
- NKG2A (Klrc1): experiment (PMID 32453712)
- NKG2C (Klrc2): experiment (PMID 32453712)
- Nkg7 (natural killer cell group 7 sequence): experiment (PMID 32453712)

Cell type: Natural killer cell, Skin
Cell Ontology: CL:0000623
Papers: A transcriptomic map of murine and human alopecia areata. JCI insight 2020 (PMID 32453712)
